Phenotype: mesothoracic lateral transverse muscle cell
Species: Drosophila melanogaster
Database: FlyBase phenotype annotations (phenotypic class, or the anatomical structure affected)
Description: Any muscle cell (FBbt:00005074) that is part of some mesothoracic lateral transverse muscle (FBbt:00058371).
Identifier: FBbt:00000540
Synonyms: T2 LT cell
Parent terms: is a lateral transverse muscle cell; is a hypodermal muscle cell of mesothorax; part of mesothoracic lateral transverse muscle
Child terms with annotated genes: mesothoracic segment border muscle cell (1); muscle cell of mesothoracic lateral transverse muscle 1 (1); muscle cell of mesothoracic lateral transverse muscle 2 (1); muscle cell of mesothoracic lateral transverse muscle 3 (1); muscle cell of mesothoracic lateral transverse muscle 4 (1)

Genes whose perturbation gives this phenotype (1):
- insc (inscuteable): insc<3> PMID:9347916

Further genes annotated to more specific terms (1):
Dr
